Organism: Homo sapiens
Source: GenCC gene-disease validity submissions

Genes (1):
- FLNB (filamin B): strong (autosomal dominant, PanelApp Australia) PMID:14991055 PMID:16801345

Disease: filamin-related bone disorder
Identifier: MONDO:0019690
